GO term: phosphorelay signal transduction system
Species: Candidozyma auris
Database: Gene Ontology annotations
Description: A conserved series of molecular signals found in prokaryotes and eukaryotes; involves autophosphorylation of a histidine kinase and the transfer of the phosphate group to an aspartate that then acts as a phospho-donor to response regulator proteins.
Identifier: GO:0000160
Synonyms: histidyl-aspartyl phosphorelay
Parent terms: is a intracellular signal transduction
Aspect: biological process
Evidence codes: IEA electronic annotation

Genes annotated directly: acts upstream of or within, IEA (14):
CJI97_005198, B9J08_003281, CJI97_001305, B9J08_001959, CJI97_003356, B9J08_005114, B9J08_002150, CJI97_002144, B9J08_004227, B9J08_005450, B9J08_001300, CJI97_001631, CJI97_004292, CJI97_005533
